GO term: chronic inflammatory response to antigenic stimulus
Species: Rattus norvegicus
Database: Gene Ontology annotations
Description: A chronic inflammatory response to an antigenic stimulus. A chronic inflammatory response persists indefinitely during days, weeks, or months in the life of an individual.
Identifier: GO:0002439
Parent terms: is a inflammatory response to antigenic stimulus; is a chronic inflammatory response
Aspect: biological process
Evidence codes: IEA electronic annotation; IEP expression pattern; IMP mutant phenotype; ISO sequence orthology

Genes annotated directly (5):
- Tnf (tumor necrosis factor): involved in, IEA; ISO
- Ahcy (adenosylhomocysteinase): involved in, IMP PMID:11123369
- Orm1 (orosomucoid 1): involved in, IEP PMID:16166348
- Il1rn (interleukin 1 receptor antagonist): involved in, IEP PMID:15050649
- Il1b (interleukin 1 beta): involved in, IEP PMID:15050649
